microRNA set: GO0006883 cellular sodium ion homeostasis
Species: Mus musculus
Database: miEAA, miRWalk GO mature

microRNAs (1):
mmu-miR-124-3p
